GO term: male germ cell nucleus
Species: Drosophila melanogaster
Database: Gene Ontology annotations
Description: The nucleus of a male germ cell, a reproductive cell in males.
Identifier: GO:0001673
Synonyms: male germ-cell nucleus
Parent terms: is a germ cell nucleus
Aspect: cellular component
Evidence codes: IDA direct assay

Genes annotated directly (14):
- ord (orientation disruptor): located in, IDA PMID:12429833
- can (cannonball): located in, IDA PMID:16272126
- Hira (hira): located in, IDA PMID:10837127
- Taf12L (TBP-associated factor 30kD subunit alpha-2): located in, IDA PMID:15456720
- wuho (wuho): located in, IDA PMID:16762337
- Phf7 (PHD finger protein 7): located in, IDA PMID:28588035
- CycA (Cyclin A): located in, IDA PMID:27170181
- Trf2 (TATA box binding protein-related factor 2): located in, IDA PMID:17015475
- sa (spermatocyte arrest): located in, IDA PMID:16272126
- Rpt3 (Regulatory particle triple-A ATPase 3): located in, IDA PMID:12421421
- nht (no hitter): located in, IDA PMID:16272126
- Prosalpha6T (Proteasome alpha6 subunit, Testis-specific): located in, IDA PMID:12421421
- Prosalpha3T (Proteasome alpha3 subunit, Testis-specific): located in, IDA PMID:12421421
- mia (meiosis I arrest): located in, IDA PMID:16272126
